Organism: Xenopus tropicalis
Source: Gene Ontology annotations
Aspect: cellular component
Evidence codes: IBA biological aspect of ancestor; IEA electronic annotation; ISS sequence or structural similarity

Genes annotated directly (2):
- wdr91 (WD repeat domain 91): located in, ISS; IEA | is active in, IBA
- zfyve28a (zinc finger FYVE-type containing 28a): located in, ISS; IEA | is active in, IBA

Genes annotated directly: located in, ISS; IEA (4):
slc39a14, pld3, abcb6, lamp5

Genes annotated directly: located in, IEA (60):
appl1 appl2 arl8b atp13a3 cftr clcn3 clvs1 clvs2 dagla ehd1 ephb1 gga1 gga3 hgs inpp4a inpp5b kif16b litaf mapkap1 marchf3 mmgt1 napepld nsg1 ntrk1 ocrl
pdlim4 pi4k2b pikfyve plekhf2 plpp2 rab11fip5 rab14 rab4b rab5a rab5b rab5c rufy1 sh3gl1 slc15a4 slc1a1 slc31a1 slc9a3 snx1 snx16 snx2 snx27 snx30 sorcs2 sorl1 stam
stam2 stx12 stx7 syndig1 tmem163 tpcn1 vps41 washc1 washc2c zfyve9

Genes annotated directly: located in, IEA | is active in, IBA (7):
- marchf1 (membrane associated ring-CH-type finger 1)
- marchf8 (membrane associated ring-CH-type finger 8)
- snx20 (sorting nexin 20)
- pmepa1 (prostate transmembrane protein, androgen induced 1)
- snx21 (sorting nexin family member 21)
- zfyve16 (zinc finger FYVE-type containing 16)
- ldlrad4 (low density lipoprotein receptor class A domain containing 4)

Genes annotated directly: is active in, IBA (7):
LOC100493455, mon2, snx12, snx3, snx4, snx8, tmem184a

Further genes annotated to more specific terms (1):
- gripap1 (GRIP1 associated protein 1)

GO term: early endosome membrane
The lipid bilayer surrounding an early endosome.
Identifier: GO:0031901
Parent terms: is a endosome membrane; part of early endosome
Child terms with annotated genes: cytoplasmic side of early endosome membrane (1); postsynaptic early endosome membrane (1)
